Set: regulation of Rho protein signal transduction (GO:0035023)
Species: Caenorhabditis elegans
Database: WormEnrichr library GO Biological Process AutoRIF Predicted zscore
Set type: genes predicted for the term from their co-expression with genes already linked to it

Genes (200):
abts-3 acy-1 acy-2 aex-3 amt-3 arcp-1 avr-14 B0198.3 bam-2 bug-1 C03H5.6 C29H12.6 cab-1 cah-6 camt-1 ccb-1 cdka-1 cest-19 cfi-1 cha-1 che-3 ckr-2 cla-1 clh-2 clip-1
cmk-1 cpna-5 ctbp-1 daf-19 daf-5 dep-1 dgk-1 dgk-3 dgk-5 DH11.5 dmsr-1 dmsr-8 dop-5 dyc-1 dyn-1 eat-4 egl-10 egl-19 egl-2 egl-21 egl-30 egl-8 exc-7 F10E7.9 F21D12.3
F26F12.3 F28E10.1 F32B5.7 F54E4.3 F54G2.1 fmil-1 frm-3 frm-8 gar-1 gar-2 gbb-1 gfrl-1 glb-25 glc-3 gpa-7 gpb-1 gpcp-1 H10E21.5 hda-4 hif-1 hlh-30 ida-1 ilcr-1 inx-1 jac-1
jip-1 jnk-1 jph-1 K05F1.6 K09F5.6 kcnl-1 kin-1 kin-2 kvs-3 lad-2 ldb-1 lev-10 lgc-39 lgc-56 lin-14 lin-59 M02E1.1 M03C11.1 madd-2 madd-4 mapk-15 marc-5 max-1 mfsd-6 mgl-2
mgl-3 mig-39 miz-1 mpz-1 nca-2 ncx-4 ndrr-2 nep-11 nep-21 nep-26 nhr-1 nlr-1 nrsn-1 nrx-1 nssp-70 olrn-1 pde-1 pde-3 pde-4 pdfr-1 pghm-1 pitp-1 pkc-1 plc-1 pll-1
plx-2 prhg-1 ptl-1 ptp-1 ptp-3 qui-1 R04E5.8 rab-3 rbf-1 rgs-1 rgs-6 rhgf-1 rig-3 rimb-1 rpm-1 rpy-1 sad-1 seb-3 sem-4 sipa-1 slo-1 sma-9 spc-1 sul-2 syd-1
syg-1 T12A7.2 T28D6.4 T28D6.5 tag-180 tax-6 tbc-16 tbc-8 tom-1 tpa-1 trk-1 trp-2 twk-2 ubc-17 unc-1 unc-10 unc-103 unc-104 unc-13 unc-14 unc-16 unc-18 unc-2 unc-36 unc-41
unc-43 unc-44 unc-53 unc-64 unc-7 unc-70 unc-73 unc-79 unc-80 unc-9 W03G11.4 W05H12.1 W06H8.6 Y43F8C.3 Y47A7.2 Y54G2A.26 Y64G10A.7 Y73F8A.5 zag-1 ZC581.9 zfh-2 zfp-1 ZK265.7 ZK287.1 zoo-1
